microRNA set: TBP-class protein binding
Species: Mus musculus
Database: miEAA, miRPathDB GO Molecular function mature

microRNAs (1):
- mmu-miR-5107-5p
